Organism: Homo sapiens
Source: miEAA, NPInter mature

microRNAs (54):
hsa-miR-4262, hsa-miR-885-3p, hsa-miR-532-3p, hsa-miR-1179, hsa-miR-1306-3p, hsa-miR-877-3p, hsa-miR-92a-1-5p, hsa-miR-135a-3p, hsa-miR-92b-3p, hsa-miR-363-3p, hsa-miR-367-3p, hsa-miR-514a-3p, hsa-miR-623, hsa-miR-338-3p, hsa-miR-181d-5p, hsa-miR-204-3p, hsa-miR-505-3p, hsa-miR-3125, hsa-miR-580-3p, hsa-miR-32-3p, hsa-miR-211-3p, hsa-miR-204-5p, hsa-miR-4257, hsa-miR-181b-5p, hsa-miR-205-5p,
hsa-miR-300, hsa-miR-597-5p, hsa-miR-590-3p, hsa-miR-2114-3p, hsa-miR-455-3p, hsa-miR-181a-3p, hsa-miR-33a-3p, hsa-miR-548m, hsa-miR-568, hsa-miR-25-3p, hsa-miR-450b-3p, hsa-miR-136-3p, hsa-miR-3123, hsa-miR-4311, hsa-miR-137-3p, hsa-miR-346, hsa-miR-381-3p, hsa-miR-331-3p, hsa-miR-7-2-3p, hsa-miR-3200-3p, hsa-miR-202-3p, hsa-miR-33b-3p, hsa-miR-483-3p, hsa-miR-1249-3p, hsa-miR-548d-3p,
hsa-miR-211-5p, hsa-miR-514b-3p, hsa-miR-324-3p, hsa-miR-181c-3p

microRNA set: DCAF8
